Organism: Arabidopsis thaliana
Source: Gene Ontology annotations
Aspect: molecular function
Evidence codes: IBA biological aspect of ancestor; IDA direct assay; IEA electronic annotation

Genes annotated directly (2):
- ATP-PRT1 (ATP phosphoribosyl transferase 1): enables, IDA PMID:10712555; IEA; IBA
- ATP-PRT2 (ATP phosphoribosyl transferase 2): enables, IDA PMID:10712555; IEA; IBA

GO term: ATP phosphoribosyltransferase activity
Catalysis of the reaction: 1-(5-phospho-D-ribosyl)-ATP + diphosphate = ATP + 5-phospho-alpha-D-ribose 1-diphosphate.
Identifier: GO:0003879
Parent terms: is a pentosyltransferase activity
